Organism: Homo sapiens
Source: Human Phenotype Ontology gene annotations

Genes with this phenotype in their diseases (2):
- DYM (dymeclin): Dyggve-Melchior-Clausen disease (OMIM:223800)
- ORC1 (origin recognition complex subunit 1): Meier-Gorlin syndrome 1 (OMIM:224690)

Phenotype: Flat glenoid fossa
Abnormally flat configuration of the glenoid fossa, also known as the glenoid cavity, which is the articular surface of the scapula that articulates with the head of the humerus.
Identifier: HP:0000911
Parent terms: is a Abnormality of the glenoid fossa
